Organism: Caenorhabditis elegans
Source: WormEnrichr library Coexpression Predicted GO Molecular Function 2018
Set type: genes predicted for the term from their co-expression with genes already linked to it

Genes (133):
- ags-3 (Activator of G protein signaling;TPR_REGION domain-containing protein;Tetratricopeptide repeat protein 28)
- anat-1 (N-acetyltransferase domain-containing protein)
- apc-11 (Anaphase-promoting complex subunit 11)
- arf-1 (ADP-ribosylation factor 1-like 2)
- arx-3 (Actin-related protein 2/3 complex subunit)
- arx-7 (Actin-related protein 2/3 complex subunit 5)
- ash-2 (B30.2/SPRY domain-containing protein;Set1/Ash2 histone methyltransferase complex subunit ash-2)
- asp-19 (Peptidase A1 domain-containing protein)
- bath-41 (BTB and MATH domain-containing protein 41)
- bli-5 (Kunitz-type protein bli-5)
- brc-1 (Breast cancer type 1 susceptibility protein homolog;RING-type E3 ubiquitin transferase BRCA1)
- C08B6.8 (Exonuclease domain-containing protein;putative oligoribonuclease)
- C27F2.4 (Methyltransferase BUD23)
- C47B2.2 (Phosphoribosyltransferase domain-containing protein)
- C47G2.3 (Mitochondrial import inner membrane translocase subunit tim-22)
- C55A1.1 (Seven TM Receptor)
- C56E6.2 (Ras-related protein Rab-21)
- cap-1 (F-actin-capping protein subunit alpha)
- cap-2 (F-actin-capping protein subunit beta)
- cdc-73 (Cell division cycle protein 73)
- ceh-21 (Homeobox protein ceh-21)
- ceh-38 (Homeobox protein ceh-38;One cut domain family member)
- cfim-1 (Cleavage and polyadenylation specificity factor subunit 5)
- cic-1 (Cyclin-C)
- cks-1 (Cyclin-dependent kinases regulatory subunit)
- cyb-1 (G2/mitotic-specific cyclin-B1)
- cyn-11 (Peptidyl-prolyl cis-trans isomerase 11)
- dhfr-1 (Putative dihydrofolate reductase)
- dlc-1 (Dynein light chain 1, cytoplasmic)
- dpy-30 (Dosage compensation protein dpy-30)
- dvc-1 (DNA-dependent metalloprotease dvc-1)
- ekl-4 (DNA methyltransferase 1-associated protein 1)
- elof-1 (Transcription elongation factor 1 homolog)
- emg-1 (Ribosomal RNA small subunit methyltransferase nep-1)
- epg-9 (Autophagy-related protein 101)
- F26D11.1 (Gluconokinase)
- F32D8.13 (Phosphomevalonate kinase)
- F35G12.7 (Divalent-cation tolerance protein CutA)
- F45H10.2 (Cytochrome b-c1 complex subunit 8)
- F54E7.9 (N-terminal methionine N(alpha)-acetyltransferase NatE)
- F56C11.3 (Sulfhydryl oxidase)
- fkb-1 (peptidylprolyl isomerase)
- fkb-2 (peptidylprolyl isomerase)
- frh-1 (Frataxin, mitochondrial)
- gnrr-2 (G-protein coupled receptors family 1 profile domain-containing protein)
- gut-2 (U6 snRNA-associated Sm-like protein LSm2)
- hadb-1 (putative 3-ketoacyl-CoA thiolase)
- his-72 (Histone H3.3 type 2)
- htz-1 (Histone H2A.V)
- isp-1 (Cytochrome b-c1 complex subunit Rieske, mitochondrial)
- let-381 (Forkhead box protein F)
- let-70 (Ubiquitin-conjugating enzyme E2 2)
- lin-26 (Transcription factor lin-26)
- lsm-1 (U6 snRNA-associated Sm-like protein LSm1)
- lsm-3 (U6 snRNA-associated Sm-like protein LSm3)
- lsy-22 (STI1 domain-containing protein)
- ltah-1.1 (Aminopeptidase ltah-1.1)
- maea-1 (E3 ubiquitin-protein transferase MAEA)
- mdt-10 (Mediator of RNA polymerase II transcription subunit 10)
- mdt-18 (Mediator of RNA polymerase II transcription subunit 18)
- mei-1 (Meiotic spindle formation protein mei-1)
- mig-2 (Ras-related C3 botulinum toxin substrate 1;Signal recognition particle protein)
- mxl-1 (Max-like protein 1)
- nfyb-1 (Nuclear transcription factor Y subunit nfyb-1)
- nfyc-1 (Nuclear transcription factor Y subunit nfyc-1)
- nuaf-6 (Phytoene synthase)
- nxt-1 (NTF2-related export protein)
- orc-2 (Origin recognition complex subunit 2)
- otub-1 (Ubiquitin thioesterase otubain-like)
- pal-1 (Homeobox protein pal-1)
- plp-1 (Transcriptional activator plp-1)
- pmlr-1 (FHA domain-containing protein)
- prel-1 (PRELI/MSF1 domain-containing protein)
- raga-1 (GTP-binding protein)
- ran-1 (GTP-binding nuclear protein ran-1)
- rbm-22 (Pre-mRNA-splicing factor RBM22)
- rbx-1 (RING-box protein 1)
- rfc-3 (Replication factor C subunit 3)
- rib-2 (Exostosin-like-3 homolog)
- rnf-121 (E3 ubiquitin ligase rnf-121)
- rnf-126 (RING-type E3 ubiquitin transferase)
- rnf-5 (E3 ubiquitin ligase rnf-5;RING finger protein 5;RING-type E3 ubiquitin transferase)
- rnp-2 (RRM domain-containing protein)
- rnp-3 (RRM domain-containing protein)
- rnp-4 (RNA-binding protein rnp-4)
- rpb-10 (DNA-directed RNA polymerases I, II, and III subunit RPABC5)
- rpb-12 (DNA-directed RNA polymerases I, II, and III subunit RPABC4)
- rpb-5 (DNA-directed RNA polymerases I, II, and III subunit RPABC1)
- rpb-6 (putative DNA-directed RNA polymerases I, II, and III subunit RPABC2)
- rpb-7 (DNA-directed RNA polymerase II subunit RPB7)
- rpb-8 (putative DNA-directed RNA polymerases I, II, and III subunit RPABC3)
- rpoa-49 (RNA polymerase I associated factor, A49-like protein)
- rsp-3 (putative splicing factor, arginine/serine-rich 3)
- rsp-4 (putative splicing factor, arginine/serine-rich 4)
- rsp-6 (putative splicing factor, arginine/serine-rich 6)
- saps-1 (Serine/threonine-protein phosphatase 6 regulatory subunit)
- sec-12 (WD_REPEATS_REGION domain-containing protein)
- sek-3 (mitogen-activated protein kinase kinase)
- ska-1 (SKA complex subunit 1)
- sld-5 (DNA replication complex GINS protein SLD5;DNA replication complex GINS protein SLD5 C-terminal domain-containing protein)
- sms-2 (Phosphatidylcholine:ceramide cholinephosphotransferase 2)
- snap-1 (Alpha-soluble NSF attachment protein;C2H2-type domain-containing protein)
- snr-1 (Small nuclear ribonucleoprotein Sm D3)
- snr-3 (Sm domain-containing protein;putative small nuclear ribonucleoprotein Sm D1)
- snr-5 (putative small nuclear ribonucleoprotein F)
- snr-7 (putative small nuclear ribonucleoprotein G)
- snrp-3 (U1 small nuclear ribonucleoprotein C)
- snu-13 (Small nuclear ribonucleoprotein associated homolog 13)
- sqv-3 (Xylosylprotein 4-beta-galactosyltransferase)
- ssup-72 (RNA polymerase II subunit A C-terminal domain phosphatase ssup-72)
- str-136 (Serpentine receptor class r-10)
- str-217 (G-protein coupled receptor str-217)
- str-250 (Seven TM Receptor)
- sucl-1 (Succinate--CoA ligase)
- swt-4 (Sugar transporter SWEET)
- T07F10.3 (RRM domain-containing protein)
- T13F2.2 (Putative RNA polymerase II transcriptional coactivator)
- taf-13 (Transcription initiation factor TFIID subunit 13)
- tbb-2 (Tubulin beta-2 chain)
- thoc-5 (THO complex subunit 5)
- txdc-17 (Thioredoxin domain-containing protein 17)
- ubc-13 (Ubiquitin-conjugating enzyme E2 13)
- ubc-16 (Ubiquitin-conjugating enzyme E2 W)
- ubc-18 (Ubiquitin-conjugating enzyme E2 ubc-18)
- ubc-9 (SUMO-conjugating enzyme UBC9)
- unc-61 (Septin;Septin-type G domain-containing protein)
- vhl-1 (von Hippel-Lindau tumor suppressor homolog)
- Y39B6A.3 (Iron-sulfur cluster assembly 1 homolog, mitochondrial)
- Y48A6B.3 (Putative H/ACA ribonucleoprotein complex subunit 2-like protein)
- Y54E10A.10 (Ribosome production factor 2 homolog)
- Y54G11A.9 (Core domain-containing protein)
- Y57G11C.33 (Ras modification protein ERF4)
- zhit-1 (HIT-type domain-containing protein)

Gene set: acetyltransferase activity (GO:0016407)
